Cbx6 (chromobox 6)
Mus musculus, TFLink, small-scale evidence

Targets (1):
- Ccne1 (cyclin E1): inferred by curator [TRRUST]; PMID 29087512, 22214847
